atypical Gaucher's disease due to saposin C deficiency
Rattus norvegicus, Rat Genome Database disease ontology annotations

A Gaucher's disease that has material basis in compound heterozygous mutation in the PSAP gene on chromosome 10q22.1.

Identifier: DOID:0110961
Synonyms: atypical Gaucher disease due to saposin C deficiency; GDSAPC
Parent terms: is a Gaucher's disease
Evidence codes: ISO sequence orthology

Genes annotated directly (1):
- Psap (prosaposin): ISO from CTD; ISO from OMIM; ISO from ClinVar PMID:1350885
